Organism: Homo sapiens
Source: Harmonizome dataset DISEASES Text-mining Gene-Disease Association Evidence Scores
Set type: disease
Association: gene-disease associations from automated text-mining of biomedical literature
Measurement: association by text-mining

Genes (78):
DRD4 MAOA GABRA2 SLC6A4 C1QTNF7 SLC6A3 DBH CGA DRD5 COMT EFS BPI DRD2 ANKRD54 HTR1B GABRG3 CHRNA2 ADH4 RNASE2 ILK OR10R2 ROBO2 OXTR CAMK2A PRKCG
ELP1 DNASE1L3 CYP4B1 NRG3 PEG10 KMO ADH1B TPH2 SLC1A1 WASF3 ADD2 DYNLRB1 ALDH2 MIR96 TPH1 CHRNA7 LXN OXT ACP1 DRD1 HTR2C NPEPPS ADRA2A CHRM2 GABRB3
MPIG6B NR4A2 RPIA CHRNA5 CEACAM8 HTR2A SULT2A1 SLC6A2 MAOB CHRFAM7A CLEC3A CLEC2B ACO2 CLEC10A RUNX1T1 ADORA2A CYP19A1 PRSS3 LY96 ADAM10 LYVE1 NDUFS7 CREM POMC GH1
CD9 SHBG GRIN2B

Gene set: conduct disorder
A specific developmental disorder marked by a pattern of repetitive behavior wherein the rights of others or social norms are violated. (Human Disease Ontology, DOID_12995)
